MAP2K5 (mitogen-activated protein kinase kinase 5)
Homo sapiens, KEA3, NetworKIN library

Content: substrates predicted by NetworKIN

Predicted substrates (57):
SMURF1, SINHCAF, BAD, IP6K2, CLIP2, BTBD9, STAT3, AKAP6, MEF2C, PTPRD, SH2D2A, MEIS1, STAMBP, ZC2HC1A, SQSTM1, MAPK1, PIK3R3, RPS6KA3, SMAD2, RAD51AP1, MTAP, MAPK14, RAD50, TRAF7, MAP3K7,
NBR1, IKBKB, MAPK3, MAPK11, CYP24A1, SRC, MEF2D, CCNB1, PRKCZ, FOS, MAP2K4, JUN, EFEMP2, DUSP6, ECT2, MAP2K5, RIPK1, PARD6A, MAP3K2, DUSP3, ENO1, SMAD1, EGF, TRAF6, MAP2K6,
ZHX2, PAK2, MAPK7, PRKCI, LLGL1, MAP2K3, FGF12
